Organism: Homo sapiens
Source: CellMarker 2.0
Tissue: Peripheral blood
Condition: normal

Marker genes (3):
- CD19 (CD19 molecule): experiment (PMID 27780620)
- CD27 (CD27 molecule): experiment (PMID 27780620)
- IgD: experiment (PMID 27780620)

Cell type: Double-negative B cell, Peripheral blood
Cell Ontology: CL:0000236
Papers: Variations of B cell subpopulations in peripheral blood of healthy Mexican population according to age: Relevance for diagnosis of primary immunodeficiencies. Allergologia et immunopathologia 2016 (PMID 27780620)
